Organism: Homo sapiens
Source: miEAA, miRTarBase mature

microRNAs (77):
- hsa-miR-101-3p
- hsa-miR-126-5p
- hsa-miR-127-5p
- hsa-miR-1270
- hsa-miR-1277-5p
- hsa-miR-128-3p
- hsa-miR-1284
- hsa-miR-140-3p
- hsa-miR-152-5p
- hsa-miR-182-3p
- hsa-miR-185-5p
- hsa-miR-186-3p
- hsa-miR-188-5p
- hsa-miR-190a-3p
- hsa-miR-196a-5p
- hsa-miR-196b-5p
- hsa-miR-218-2-3p
- hsa-miR-22-3p
- hsa-miR-3156-5p
- hsa-miR-3184-5p
- hsa-miR-3190-3p
- hsa-miR-320a-3p
- hsa-miR-320b
- hsa-miR-320c
- hsa-miR-320d
- hsa-miR-324-5p
- hsa-miR-33a-5p
- hsa-miR-33b-5p
- hsa-miR-3616-5p
- hsa-miR-3658
- hsa-miR-3692-3p
- hsa-miR-371b-5p
- hsa-miR-373-5p
- hsa-miR-3928-3p
- hsa-miR-423-5p
- hsa-miR-4306
- hsa-miR-432-5p
- hsa-miR-4426
- hsa-miR-4429
- hsa-miR-4476
- hsa-miR-4482-3p
- hsa-miR-4491
- hsa-miR-4531
- hsa-miR-4644
- hsa-miR-4647
- hsa-miR-4657
- hsa-miR-4662b
- hsa-miR-4670-3p
- hsa-miR-4680-5p
- hsa-miR-4688
- hsa-miR-4694-3p
- hsa-miR-4795-3p
- hsa-miR-5011-5p
- hsa-miR-5192
- hsa-miR-520d-5p
- hsa-miR-524-5p
- hsa-miR-548ag
- hsa-miR-548ai
- hsa-miR-548ba
- hsa-miR-552-3p
- hsa-miR-5692a
- hsa-miR-570-5p
- hsa-miR-573
- hsa-miR-576-3p
- hsa-miR-583
- hsa-miR-597-3p
- hsa-miR-616-5p
- hsa-miR-620
- hsa-miR-656-3p
- hsa-miR-6743-5p
- hsa-miR-6813-3p
- hsa-miR-6833-5p
- hsa-miR-6866-3p
- hsa-miR-6876-5p
- hsa-miR-767-3p
- hsa-miR-7843-3p
- hsa-miR-7856-5p

microRNA set: ARID5B
